Organism: Homo sapiens
Source: miEAA, GO Annotations indirect mature

microRNAs (30):
- hsa-miR-1251-3p
- hsa-miR-1273h-5p
- hsa-miR-149-3p
- hsa-miR-1825
- hsa-miR-1827
- hsa-miR-302c-3p
- hsa-miR-30b-3p
- hsa-miR-30c-1-3p
- hsa-miR-30c-2-3p
- hsa-miR-3122
- hsa-miR-3689a-3p
- hsa-miR-3689b-3p
- hsa-miR-3689c
- hsa-miR-3913-5p
- hsa-miR-450a-1-3p
- hsa-miR-4728-5p
- hsa-miR-520f-3p
- hsa-miR-6089
- hsa-miR-6513-5p
- hsa-miR-6779-5p
- hsa-miR-6780a-5p
- hsa-miR-6785-5p
- hsa-miR-6788-5p
- hsa-miR-6799-5p
- hsa-miR-6808-5p
- hsa-miR-6883-5p
- hsa-miR-6893-5p
- hsa-miR-7106-5p
- hsa-miR-887-5p
- hsa-miR-940

microRNA set: negative regulation of interleukin-3 production (GO:0032712)
